basal plasma membrane
Macaca mulatta, Gene Ontology annotations

The region of the plasma membrane located at the basal end of the cell. Often used in reference to animal polarized epithelial membranes, where the basal membrane is the part attached to the extracellular matrix, or in plant cells, where the basal membrane is defined with respect to the zygotic axis.

Identifier: GO:0009925
Parent terms: is a plasma membrane region; part of basal part of cell
Child terms with annotated genes: basolateral plasma membrane (207)
Aspect: cellular component
Evidence codes: IBA biological aspect of ancestor; IEA electronic annotation; ISS sequence or structural similarity

Genes annotated directly (3):
- OMA1 (OMA1 zinc metallopeptidase): located in, ISS
- MET (MET proto-oncogene, receptor tyrosine kinase): is active in, IBA | located in, IEA
- CD34 (CD34 molecule): located in, ISS

Genes annotated directly: located in, IEA (46):
- CHRM3 (cholinergic receptor muscarinic 3)
- SLC22A8 (solute carrier family 22 member 8)
- SLC22A2 (solute carrier family 22 member 2)
- SLC7A8 (solute carrier family 7 member 8)
- SLC27A5 (solute carrier family 27 member 5)
- ABCC1 (ATP binding cassette subfamily C member 1)
- SLC22A6 (solute carrier family 22 member 6)
- SVOP (SV2 related protein)
- CD81 (CD81 molecule)
- PLEKHG4B (pleckstrin homology and RhoGEF domain containing G4B)
- OSCP1 (organic solute carrier partner 1)
- SHROOM4 (shroom family member 4)
- SLC27A1 (solute carrier family 27 member 1)
- SLCO1A2 (solute carrier organic anion transporter family member 1A2)
- SLCO1B3 (solute carrier organic anion transporter family member 1B3)
- TF (transferrin)
- SLC22A4 (solute carrier family 22 member 4)
- SLC12A2 (solute carrier family 12 member 2)
- ABCC3 (ATP binding cassette subfamily C member 3)
- SLC22A3 (solute carrier family 22 member 3)
- SLC23A2 (solute carrier family 23 member 2)
- SLCO2B1 (solute carrier organic anion transporter family member 2B1)
- BEST1 (bestrophin 1)
- MYO1A (myosin IA)
- C5AR2 (complement C5a receptor 2)
- MUC20 (mucin 20, cell surface associated)
- ABCC6 (ATP binding cassette subfamily C member 6)
- TEK (TEK receptor tyrosine kinase)
- SLCO3A1 (solute carrier organic anion transporter family member 3A1)
- ABCC10 (ATP binding cassette subfamily C member 10)
- MYO1C (myosin IC)
- ANK3 (ankyrin 3)
- INPPL1 (inositol polyphosphate phosphatase like 1)
- SLC23A1 (solute carrier family 23 member 1)
- ITGB1 (integrin subunit beta 1)
- SLC16A1 (solute carrier family 16 member 1)
- PTPRQ (protein tyrosine phosphatase receptor type Q)
- SLC22A5 (solute carrier family 22 member 5)
- SLC22A1 (solute carrier family 22 member 1)
- ITGA6 (integrin subunit alpha 6)
- SLC22A7 (solute carrier family 22 member 7)
- SLCO2A1 (solute carrier organic anion transporter family member 2A1)
- PKD2 (polycystin 2, transient receptor potential cation channel)
- LDLRAP1 (low density lipoprotein receptor adaptor protein 1)
- CLCA2 (chloride channel accessory 2)
- SLC6A9 (solute carrier family 6 member 9)

Genes annotated directly: is active in, IBA (4):
EGFR ERBB2 ERBB3 ERBB4

Further genes annotated to more specific terms (175):
A0A1D5QGH4, ABCA8, ABCC4, ABCC5, ADCY8, AJAP1, ALPK2, ANK2, ANXA1, ANXA2, AQP10, AQP2, AQP3, AQP4, AQP7, AQP8, AQP9, ATP1A1, ATP1B1, ATP1B3, ATP2B1, ATP2C2, ATP6V1B1, ATP7A, ATP7B,
B4GALT1, BSG, BSND, C5AR1, CA11, CA12, CADM1, CALHM1, CALHM3, CASK, CD44, CDH16, CDH17, CDH2, CFTR, CLCN2, CLCNKB, CLDN1, CLDN19, CLDN7, CLDN8, CNNM2, CNNM4, CTNNB1, CXADR,
DIO1, DLG1, DSP, DSTYK, ENPP1, EPCAM, ERBIN, FLOT1, FOLR1, FRMPD2, FXYD4, FXYD5, GPER1, HEPH, HPGD, HSP90AB1, IDE, IQGAP1, ITGA3, KCNJ10, KCNJ16, KCNJ4, KCNQ1, LDLR, LEPR,
LIN7A, LIN7B, LIN7C, LOC114675624, LOC703259, LPO, LRP1, LRRC7, MARVELD2, MEGF11, MLC1, MSN, MTTP, NEDD9, NKD2, NOD1, NOD2, NUMB, ORAI1, OTOF, PALM, PDPN, PDZD11, PKD1, PLPP3,
RAB17, RHBG, RHCG, S100G, SCTR, SLC10A1, SLC13A3, SLC14A1, SLC16A12, SLC16A3, SLC16A5, SLC16A6, SLC16A7, SLC16A8, SLC17A5, SLC19A1, SLC26A1, SLC26A11, SLC26A5, SLC26A6, SLC26A7, SLC29A1, SLC29A2, SLC29A4, SLC2A1,
SLC2A9, SLC30A1, SLC31A1, SLC35G1, SLC38A1, SLC39A14, SLC39A5, SLC39A8, SLC3A2, SLC40A1, SLC41A1, SLC43A2, SLC43A3, SLC46A1, SLC47A1, SLC4A1, SLC4A10, SLC4A11, SLC4A2, SLC4A4, SLC4A5, SLC4A7, SLC4A8, SLC4A9, SLC51A,
SLC51B, SLC52A1, SLC52A2, SLC5A3, SLC6A12, SLC6A6, SLC7A1, SLC7A7, SLC9A1, SLC9B2, SLCO1C1, SLCO4A1, SLCO4C1, SLCO5A1, SLCO6A1, STK39, STX2, TFRC, TGFA, TLR9, TRPC4, TSHR, UMOD, VANGL2, VSIG1
